Ferroptosis drivers, FerrDb: gene and evidence
Organism: Homo sapiens

CMTM5: In the in vivo experiments, CMTM5 overexpression suppressed tumor growth and enhanced ferroptosis [CMTM5 inhibits WWP2, WWP2 inhibits LATS2, LATS2 promotes Ferroptosis; validated; PMID 39166861]
FGF21: These findings suggest that FGF21 overexpression triggers ferroptosis by inducing lipid ROS in HCC cells [FGF21 promotes Ferroptosis; validated; PMID 39143889]
HDAC9: We further demonstrated that knockout of HDAC9 attenuates osteogenic trans-differentiation and ferroptosis in VSMCs stimulated by high calcium and phosphorus [HDAC9 promotes Ferroptosis; validated; PMID 39500708]
Novel-3: Moreover, Novel-3 could promote the accumulation of lipid peroxidation and drive microglial ferroptosis by interacting with the STRN–PI3K–AKT–mTOR axis [Novel-3 promotes Ferroptosis; validated; PMID 39468286]
CR3: CR3 ablation ameliorates rotenone-induced neuron ferroptosis [CR3 promotes Ferroptosis; validated; PMID 39357423]
miR-153-3p: Downregulation of miR-153-3p represses ferroptosis to increase radioresistance in CRC cells [miR-153-3p promotes Ferroptosis; validated; PMID 38843497]
GAS5: FLS ferroptosis is recognized to be involved in OA development, and the downregulation of the GAS5 lncRNA exhibits protective effects by suppressing ferroptosis and sponging miR-205 in FLSs in OA, thereby providing a novel strategy for the treatment of OA [GAS5 inhibits miR-205, miR-205 inhibits Ferroptosis; validated; PMID 39644356]
BNC1: Down-regulated BNC1 promotes glioma by inhibiting ferroptosis via TCF21/PI3K signaling pathway BNC1TCF21PI3K [BNC1 promotes Ferroptosis; validated; PMID 39603023]
PDK4: Moreover, PDK4 knockdown inhibited cardiomyocytes ferroptosis, with or without DOX treatment [PDK4 promotes Ferroptosis; validated; PMID 39094399]
KMT2A: Inhibition of MLL1 ameliorates symptoms of PE mice and alleviates ferroptosis in placental tissues [KMT2A promotes RBM15, RBM15 inhibits TRIM72, TRIM72 inhibits ADAM9, ADAM9 promotes Ferroptosis; validated; PMID 39709463]
TCF4: TCF4 trinucleotide repeat expansions and UV irradiation increase susceptibility to ferroptosis in Fuchs endothelial corneal dystrophy [TCF4 promotes Ferroptosis; deduced; PMID 39332053]
SGK1: These findings indicated that SGK1 knockdown attenuated Eranstin-induced ferroptosis in MAECs [SGK1 promotes NEDD4L, NEDD4L promotes Ferroptosis; validated; PMID 39245317]
miR-9-5p: Brain‐Derived Exosome Delivery of miR‐9‐5p Induces Ferroptosis in MLE‐12 Cells After TBI [miR-9-5p inhibits SCD1, SCD1 inhibits Ferroptosis; validated; PMID 39723576]
MARCH3: Knockdown of MARCH3 Alleviated Ferroptosis and Lipid Accumulation Induced by CM‐IH [MARCH3 promotes Ferroptosis; validated; PMID 39229924]
LINC03047: Moreover, knockdown of LINC03047 significantly decreased the expression of solute carrier family 39 member 14 (SLC39A14), a ferrous iron transporter, and inhibition of SLC39A14 alleviated the ferroptosis and EMT caused by LINC03047 overexpression [LINC03047 promotes SLC39A14, SLC39A14 promotes Ferroptosis; validated; PMID 39111583]
KLF14: Mechanistic studies revealed that KLF14 binds to the promoter of GPX4, suppressing its transcriptional activity and thereby decreasing its expression, which contributes to the induction of ferroptosis [KLF14 inhibits GPX4, GPX4 inhibits Ferroptosis; validated; PMID 39390559]
OGT: OGT promotes the ferroptosis of chondrocytes in osteoarthritis development via O-GlcNAcylation modification of ACSF2 [OGT promotes Ferroptosis; validated; PMID 39666251]
TMCO1: TMCO1 promotes ferroptosis and ECM deposition in glaucomatous trabecular meshwork via ERK1/2 signaling [TMCO1 promotes Ferroptosis; validated; PMID 39343416]
KB-1460A1.5: LncRNA KB-1460A1.5 overexpression induces ferroptosis and enhances sensitivity to RSL3 in glioma [KB-1460A1.5 promotes Ferroptosis; validated; PMID 38422369]
KAT7: Similarly, ferroptosis inhibitors alleviated ferroptosis induced by overexpressed KAT7 [KAT7 promotes Ferroptosis; deduced; PMID 38960363]
PRDM1: PRDM1 promotes the ferroptosis and immune escape of thyroid cancer by regulating USP15-mediated SELENBP1 deubiquitination [PRDM1 promotes Ferroptosis; validated; PMID 39014173]
ELF3: hELF3 overexpression promoted cell proliferation and ferroptosis, leading to hyperplasia in the lung epithelium [ELF3 promotes Ferroptosis; validated; PMID 39695109]
GABPA: Collectively, our findings provide evidence that the upregulation of GABPA expression in ccRCC cells enhances ferroptosis and may exert inhibitory effects on tumorigenesis by regulating ferroptosis [GABPA promotes Ferroptosis; validated; PMID 39489850]
IFNGR1: We found that IFNGR1 could restore the inhibitory effect of CAV1 knockdown on ferroptosis [IFNGR1 promotes Ferroptosis; deduced; PMID 39395272]
HCP5: In addition, the knock-down of HCP5 elevated miR-17-5p, which inhibited HOXA7 expression and suppressed ferroptosis and EMT in A549 cells [HCP5 promotes Ferroptosis; validated; PMID 39440780]
